large cell carcinoma
Homo sapiens, Rat Genome Database disease ontology annotations

A carcinoma that is composed of large, monotonous rounded or overtly polygonal-shaped cells with abundant cytoplasm.

Identifier: DOID:4552
Synonyms: large cell carcinomas
Parent terms: is a carcinoma
Child terms with annotated genes: large cell neuroendocrine carcinoma (1); lung large cell carcinoma (6)
Evidence codes: EXP inferred from experiment; IDA direct assay; IMP mutant phenotype

Genes annotated directly (5):
- CYP2A6 (cytochrome P450 family 2 subfamily A member 6): EXP from CTD PMID:17549345
- MET (MET proto-oncogene, receptor tyrosine kinase): severity, IDA PMID:20019837
- PRKCA (protein kinase C alpha): IMP PMID:9474241
- PYCARD (PYD and CARD domain containing): EXP from CTD PMID:16778195
- STRAP (serine/threonine kinase receptor associated protein): IDA PMID:16778189

Further genes annotated to more specific terms (6):
SLC7A5 PTPN13 TTR MICA CHRNA5 ARHGAP44
